Organism: Mus musculus
Source: Mouse Genome Informatics, Mammalian Phenotype annotations of single-gene genotypes

Genes whose perturbation gives this phenotype (1):
- Ovol1 (ovo like zinc finger 1): Ovol1<tm1Efu>/Ovol1<tm1Efu> PMID:9808631

Phenotype: splitting of guard hairs
intercellular splits and kinks within or along the hair shaft of the long, straight truncal hairs that contain two air cells in the medulla
Identifier: MP:0000398
Synonyms: splitting of monotrich hair
Parent terms: is a abnormal guard hair morphology
